Gene set: abnormal keratinocyte apoptosis
Species: Mus musculus (genes given as human orthologs)
Database: Harmonizome dataset MPO Gene-Phenotype Associations
Description: aberrant programmed cell death or anomaly in the number of the cells of the epidermis that produce keratin in the process of differentiating into the dead and fully keratinized cells of the stratum corneum (Mammalian Phenotype Ontology, MP_0001224)
Link: http://www.informatics.jax.org/searches/Phat.cgi?id=MP:0001224
Set type: phenotype
Association: gene-phenotype associations from phenotyping studies of knockout mice
Measurement: association by various assays depending on phenotype

Genes (14):
CASP3, IKBKG, KRT14, RELB, CEBPB, PKP3, MC1R, ESR2, TYR, SHARPIN, MAP3K6, KLF10, PPARD, TREX2
